Multicore disease
Homo sapiens, Enrichr library Rare Diseases AutoRIF ARCHS4 Predictions

Set type: genes associated with a disease
Resource: https://amp.pharm.mssm.edu/geneshot/

Genes (200):
ABRA, AC013461.1, ACO2, ACTA1, ACTN2, ACTN3, ADPRHL1, ADSS1, AGL, ALPK3, AMPD1, ANKRD2, ANKRD23, APOBEC2, ART3, ASB10, ASB11, ASB15, ASB2, ASB5, ATP2A1, ATP2A2, BIN1, C10orf71, CA3,
CACNA1S, CACNG1, CAND2, CAP2, CASQ1, CASQ2, CAVIN4, CH17-472G23.4, CKM, CKMT2, CLIC5, CMYA5, COQ8A, CORO6, COX6A2, CSRP3, CTNNA3, DCAF6, DES, DHRS7C, DMD, DUSP13B, DUSP29, ENO3, FABP3,
FBP2, FBXO40, FHL1, FHL3, FHOD3, FILIP1, FITM1, FXYD1, FYCO1, GPD1L, HHATL, HJV, HRC, HSPB2-C11orf52, HSPB3, HSPB6, HSPB7, HSPB8, ITGA7, JPH1, JPH2, KBTBD12, KCNJ12, KIF1C, KLHL31,
KLHL38, KLHL40, KLHL41, LDB3, LDHD, LMOD2, LRRC14B, LRRC2, LRRC39, MAP4, MB, MFN2, MLIP, MYADML2, MYBPC1, MYBPC2, MYBPC3, MYF6, MYH1, MYH2, MYH7, MYL1, MYL3, MYLK2, MYO18A,
MYO18B, MYOM1, MYOM2, MYOM3, MYOT, MYOZ1, MYOZ2, MYOZ3, MYPN, MYZAP, NEB, NEBL, NEXN, NMRK2, NPY6RP, NRAP, NT5C1A, OBSCN, OGDH, PACSIN3, PDE4DIP, PDLIM3, PDLIM5, PEBP4, PERM1,
PFKM, PGAM2, PGM1, PLN, PLPP7, POPDC2, PPDPFL, PPP1R12B, PPP1R3A, PPP1R3C, PRKAA2, PRKAG3, PROB1, PTP4A3, PYGM, RBM24, RP11-766F14.2, RPL3L, RPL7P3, RYR1, S100A1, SCN4A, SCN5A, SEMA6C, SGCA,
SGCG, SH3BGR, SHISA4, SLC25A4, SLC41A1, SLN, SMCO1, SMPX, SMTNL1, SMTNL2, SMYD1, SNTA1, SORBS1, SPEG, SRL, SRPK3, STAC3, STYXL2, SVIL, SYNM, SYNPO, SYNPO2L, SYPL2, TACC2, TCAP,
TCEA3, TECRL, TMEM38A, TMEM52, TMOD4, TNNC1, TNNC2, TNNI1, TNNI2, TNNT1, TNNT3, TPM2, TRDN, TRIM54, TRIM63, TTN, TXLNB, UCP3, UNC45B, USP13, VGLL2, XIRP1, XIRP2, YIPF7, ZBTB47
